# vitamin D 25-hydroxylase activity

Organism: Mus musculus
Source: Gene Ontology annotations
Aspect: molecular function
Evidence codes: IBA biological aspect of ancestor; IDA direct assay; IEA electronic annotation; ISO sequence orthology; ISS sequence or structural similarity

Catalysis of the reaction: calciol (vitamin D3) + reduced [NADPH--hemoprotein reductase] + O2 = calcidiol + oxidized [NADPH--hemoprotein reductase] + H2O + H+.

Genes annotated directly (4):
- Cyp24a1 (cytochrome P450, family 24, subfamily a, polypeptide 1): enables, ISS; ISO; IEA
- Cyp27a1 (cytochrome P450, family 27, subfamily a, polypeptide 1): enables, ISS; IBA; ISO; IEA
- Cyp2r1 (cytochrome P450, family 2, subfamily r, polypeptide 1): enables, IDA PMID:12867411; IEA; IBA; ISO
- Cyp3a13 (cytochrome P450, family 3, subfamily a, polypeptide 13): enables, ISO

Identifier: GO:0030343
Synonyms: cholecalciferol 25-hydroxylase activity; vitamin D3 25-hydroxylase activity
Parent terms: is a steroid hydroxylase activity
